metalloendopeptidase activity
Aspergillus nidulans FGSC A4, Gene Ontology annotations

Catalysis of the hydrolysis of internal, alpha-peptide bonds in a polypeptide chain by a mechanism in which water acts as a nucleophile, one or two metal ions hold the water molecule in place, and charged amino acid side chains are ligands for the metal ions.

Identifier: GO:0004222
Parent terms: is a endopeptidase activity; is a metallopeptidase activity
Aspect: molecular function
Evidence codes: IBA biological aspect of ancestor; IEA electronic annotation; TAS traceable author statement

Genes annotated directly (5):
- ANIA_00747 (mitochondrial processing peptidase): enables, IBA; IEA | contributes to, IEA
- ANIA_01104 (mitochondrial-processing protease subunit alpha): enables, IEA | contributes to, IEA
- ANIA_08044 (a-pheromone processing metallopeptidase Ste23): enables, IBA
- csnE (protein csnE): enables, TAS PMID:21062371
- cym1 (pitrilysin family metalloprotease cym1): enables, IBA

Genes annotated directly: enables, IBA; IEA (7):
- ANIA_11231 (zinc metalloprotease)
- ANIA_03091 (M13 family metallopeptidase)
- ANIA_06528 (CAAX prenyl protease)
- admB (ADAM family of metalloprotease ADM-B)
- admA (ADAM family of metalloprotease ADM-A)
- ANIA_01850 (metalloendopeptidase)
- ANIA_04557 (ATP-dependent metallopeptidase FtsH/Yme1/Tma family protein)

Genes annotated directly: enables, IEA (6):
- AN3393
- AN7962
- ANIA_03959 (uncharacterized protein)
- atp23
- ANIA_05588 (i-AAA protease YME1)
- ANIA_08312 (putative metalloproteinase)
